GO term: pyroglutamyl-peptidase activity
Species: Arabidopsis thaliana
Database: Gene Ontology annotations
Description: Catalysis of the release of the N-terminal pyroglutamyl group from a peptide or protein.
Identifier: GO:0016920
Parent terms: is a cysteine-type peptidase activity; is a omega peptidase activity
Aspect: molecular function
Evidence codes: IEA electronic annotation

Genes annotated directly (2):
- AT1G23440 (Peptidase C15, pyroglutamyl peptidase I-like protein): enables, IEA
- AT1G56700 (Peptidase C15, pyroglutamyl peptidase I-like protein): enables, IEA
